IL21R
Homo sapiens, Harmonizome dataset Pathway Commons Protein-Protein Interactions

interleukin 21 receptor. The protein encoded by this gene is a cytokine receptor for interleukin 21 (IL21). It belongs to the type I cytokine receptors, and has been shown to form a heterodimeric receptor complex with the common gamma-chain, a receptor subunit also shared by the receptors for interleukin 2, 4, 7, 9, and 15. This receptor transduces the growth promoting signal of IL21, and is important for the proliferation and differentiation of T cells, B cells, and natural killer (NK) cells. The ligand binding of this receptor leads to the activation of multiple downstream signaling molecules, including JAK1, JAK3, STAT1, and STAT3. Knockout studies of a similar gene in mouse suggest a role for this gene in regulating immunoglobulin production. Three alternatively spliced transcript variants have been described. [provided by RefSeq, Jul 2010] (NCBI Entrez Gene Database, 50615)

Link: http://www.ncbi.nlm.nih.gov/gene/50615
Set type: interacting protein
Association: protein-protein associations from low-throughput or high-throughput protein-protein interaction data
Measurement: association by data aggregation

Genes (4):
- IL2 (interleukin 2)
- IL21 (interleukin 21)
- JAK1 (Janus kinase 1)
- WSB2 (WD repeat and SOCS box containing 2)
